Horsepox virus HSPV002 (chemokine binding protein; Provisional)
Homo sapiens, Enrichr library Virus-Host PPI P-HIPSTer 2020

Set type: human proteins that interact, or are predicted to interact, with a virus or viral protein
Resource: http://phipster.org/

Genes (45):
BAG3, CCL17, YWHAB, SRC, ITGA4, YWHAH, TRIB3, CCL5, SQSTM1, YWHAQ, CX3CL1, GSK3B, CCL18, CCL4, CCL22, CCL25, CXCL5, CCL3, VCAM1, YWHAZ, CCL4L1, CCL23, GRB2, RBL1, RB1,
CCL19, CCL13, YWHAE, CCL24, YWHAG, CCL8, CCL11, CD8A, STAT1, CCL16, CDK2, CCL7, STAT3, PPBP, SFN, CCL2, CXCL13, FN1, CCL14, CCL3L1
